GO term: patched binding
Species: Rattus norvegicus
Database: Gene Ontology annotations
Description: Binding to a patched (ptc) protein, a receptor for hedgehog proteins.
Identifier: GO:0005113
Synonyms: ptc binding
Parent terms: is a signaling receptor binding
Aspect: molecular function
Evidence codes: IBA biological aspect of ancestor; IEA electronic annotation; ISO sequence orthology; ISS sequence or structural similarity

Genes annotated directly (7):
- Ptch1 (patched 1): enables, ISO
- Ihh (Indian hedgehog signaling molecule): enables, IBA; IEA; ISO
- Smo (smoothened, frizzled class receptor): enables, IBA; ISO
- Bbs1 (Bardet-Biedl syndrome 1): enables, IEA; ISO
- Ccnb1 (cyclin B1): enables, IEA; ISO
- Shh (sonic hedgehog signaling molecule): enables, ISS; IBA; ISO
- Dhh (desert hedgehog signaling molecule): enables, IBA; IEA; ISO
